microRNA set: GO0032801 receptor catabolic process
Species: Mus musculus
Database: miEAA, miRWalk GO mature

microRNAs (8):
mmu-miR-136-5p, mmu-miR-9-5p, mmu-miR-149-5p, mmu-miR-541-5p, mmu-miR-24-3p, mmu-miR-324-3p, mmu-miR-7b-5p, mmu-miR-340-5p
